Transcription factor: ZNF233 (zinc finger protein 233)
Species: Homo sapiens
Database: ChEA3 tissue library, innate immunity
Content: genes co-expressed with the factor in samples of this tissue

Co-expressed genes (300):
FAM153CP, GRM6, FBXL18, RP11-307A17.2, KIF6, DNAH2, PRDM5, CFAP92, WFDC1, C1QTNF9, EFCAB11, PRDM14, RP11-111M22.2, LINC03042, SEC14L6, CFAP221, GALR1, MYCBPAP, ZNF492, CTD-2554C21.2, WDR31, KLRD1, CCDC169, DENND2C, HOGA1,
CACNG2, CCNB3P1, ZNF321P, TMEM17, TRPM6, CFAP97D1, NOS1, TSPAN10, SLC2A11, FGF13, WTIP, CA6, GSTO2, TPH2, POTEC, GLB1L3, MMS22L, AC156455.2, MCF2L2, GLIPR1L2, GYG2P1, MARVELD2, EFCAB3, SLC9A4, SLC27A5,
CFAP74, ADGRF1, TOGARAM2, CFAP69, ZFP42, UNC13C, MYO15A, ZC3H11D, CFAP107, PLA2R1, CYP1A2, MOGAT3, EFCAB6, PDE11A, HTN1, ZNF774, SCLY, TFAP4, EYS, PKD1L2, TMEM220, ZNF665, CHRM5, SPINK9, PLPP2,
RP11-153I24.5, KIR3DX1, TRPM3, PDE4C, C4orf36, GNRHR2, MANSC1, NXNL2, IRAK1BP1, FAM221A, MYLK3, AC008132.13, PGBD4, METTL8, ELAPOR1, RP5-994D16.11, PCDHB1, MGAT4C, TCF23, CYP3A5, AC073333.1, HERC2P8, LCTL, FAM228B, MDM4,
CCL28, AOPEP, ZNF891, RP11-231P20.2, UPK1B, HERC2P5, TRAPPC3L, KSR2, TBR1, DNAI4, LCLAT1, C8orf34, CLDN4, STK31, HOXB13, RAD54L2, AC073551.1, SLC1A6, FUT2, SYCP1, SLC60A1, EFCAB12, TYRO3, KCNE4, PCDHGA8,
IYD, PGM5P2, KLK11, KCNG4, ZNF829, ACSBG1, AGBL4, PIPSL, CHST6, AL023875.1, KCNJ6, POLN, ZBTB8B, PROM2, REXO1L1P, ABCC9, HYKK, ZNF99, LMOD3, CNGB1, TMEM212, RP11-10O17.1, OPRD1, HSD17B2, C4BPB,
AC073065.3, CCDC122, RASEF, GPLD1, HTN3, DSG3, HNRNPA1P54, NPFFR1, RP11-124L9.2, GEMIN6, ZNF850, LETM2, TRIM59, ARL17B, ZNF527, SCRG1, RP11-583F2.1, MC2R, ZNF519, PLIN5, AP005901.1, CA5A, ZNF383, RP11-473P24.2, CATSPERG,
CRPPA, AARD, SAG, IQCF1, ALG14, ZNF426, CNOT7, ZSCAN30, EPPIN, KLF17, TPD52L1, SLC52A1, ASB3, PTPN3, TMEM105, NAV3, TRIM72, SPIRE2, ATP10B, ACKR2, KCNV1, WDR93, STRC, TMPRSS4, AP002962.1,
MROH7, TBX6, RP11-58E21.1, ADAM32, GSG1, IGSF9, ZIK1P1, KIAA2012, SLC4A5, GTF2IP7, C2orf81, TMC7, TRIM73, DEPDC4, FRK, CDKL5, CA5B, TMEM116, ZNF70, RP11-749H20.3, RP11-154D6.2, CDH19, FLT3LG, ADGRD2, SIGLEC8,
RP11-169L17.3, MECOM, ORC4, CHAF1B, RPS6KA5, TRIM58, USP8, ZNF442, MLANA, CYP27C1, RP11-814E24.1, PPIAL4G, GCNT3, INO80C, SCN2B, GOLGA6L22, COG8, AKR1B15, RPAP2, NANOG, ZNF660, AP4S1, PMCHL1, FUT1, ADRA1A,
HLA-V, CATSPER2, GJD2, AL138479.3, EML6, ZNF26, PLXDC1, ABRAXAS1, TTLL5, NEK5, CYB5R5, YWHAQP5, RP11-515E23.1, KCNA7, C12orf60, SLC35D4, SULT1B1, ABO, GANC, WDPCP, PDE10A, GDF5-AS1, A2ML1, OR7D2, CDC27P1,
H2BC26, THAP6, MARVELD3, LIPC, STAP2, ZNF19, ONECUT3, NMUR1, RIMS2, KCNH5, RP11-93O17.2, GADL1, ZNF493, MOBP, GDPGP1, GPR26, POU2AF1, ZC3H8, TMEM213, LRRC74B, AC007040.11, TAC4, RDH16, XRCC2, SERPINA10
